microRNA: gga-miR-6575-3p
Species: Gallus gallus
Database: miRDB v6.0
Method: targets predicted by MirTarget, scored from 50 to 100; a score above 80 is most likely real

Predicted targets, score 80 to 90 (73):
ADCY7, SP3, PHF20L1, BMP2K, TECRL2, DMD, SELENOP1, PPAT, LPGAT1, SERPINE2, GTF2H1, NCOA7, SERINC5, CCNG1, LDB3, PAX9, IPO5, CELF4, DIO2, POU2F1, MAN1A1, RABGAP1L, KDM3A, KDM6A, KCNMA1,
ARID4A, BMP5, BNC1, BRI3, LYVE1, SAT1, SEMA3A, KCNT2, XKR6, PARD3, PLPPR4, NXNL2, KLC1, EXD2, RAB3IL1, LOC100857197, TAF5, FAM26E, EIF2S1, GMFB, KLF12, SGMS2, GRK5, CTBS, PPP4R3B,
SPARCL1, MYPN, SCML4, PTPN21, STRN, IMPAD1, FAM155A, GOLT1B, CFAP54, CADM2, BUB1, CTSO, STK39, NCK1, CYBRD1, RBM27, MYL3, ADAMTS6, ZBTB38, PANK1, ADAMTS17, NEK6, RMI1

Predicted targets, score 90 to 100 (32):
ANAPC10, ANKMY2, APOB, ATXN2, CDK6, CDYL, CHRDL1, CTR9, DACH1, DPY19L4, ELMO1, G2E3, GPI, HCCS, IL22, METTL4, MMADHC, MTM1, NSUN2, OSBPL2, PARP16, PLEKHA1, PLK1, PPP1R3D, RBMS1,
SHROOM3, SRSF6, TBX2, TFB2M, TFDP2, UAP1L1, USP9

Transcript models since retired from RefSeq, score 80 or more (59):
- XM_015290300
- XM_004939667
- XM_015292263
- XM_015276975
- XM_015296376
- XM_015287320
- XM_015276882
- XM_004944560
- XM_004937316
- XM_015289608
- XM_015287988
- XM_015287981
- XM_004941945
- XM_015290722
- XM_015276973
- XM_015282541
- XM_015276006
- XM_015292406
- XM_015287990
- XM_015287982
- XM_015291781
- XM_004942018
- XM_015289626
- XM_015284526
- XM_015287991
- XM_015287364
- XM_015286801
- XM_015277934
- XM_015276895
- XM_015287983
- XM_015290725
- XM_004944731
- XM_004936566
- XM_015284534
- XM_004949600
- XM_015287985
- XM_015290301
- XM_015278649
- XM_015297546
- XM_015287987
- XM_015297545
- XM_015294149
- XM_015282543
- XM_413799
- XM_015297543
- XM_015280708
- XM_015287984
- XM_015292264
- XM_015288186
- XM_015287271
- XM_015290302
- XM_422601
- XM_015294148
- XM_015275685
- XM_015290721
- XM_015285255
- XM_015275228
- XM_015277410
- XM_015286243
